Arnt2 (aryl hydrocarbon receptor nuclear translocator 2)
Mus musculus, DoRothEA, low-confidence levels D and E

Confidence scale: A (highest, curated) to E (lowest, predicted from motifs or co-expression)

Confidence E, positive mode of regulation (468):
Scn2b Ctnnd2 Map1a Sema6d Slc34a2 Slc25a23 Dmwd Mapk4 Vat1l Jam3 Kif3c Hcn1 Fam149a Usp11 Rasgef1a Cd99l2 Cavin1 Camk1 Zfp711 Gal3st3 Tusc3 Mro Cnn1 Ppp3cb Atp1a2
Col11a1 Ndn Popdc1 Jcad Pparg Bace1 Pam Cnp Akt3 Wfs1 Astn1 Micu1 Dlg2 Ift22 Gpm6b Fam20b Igsf11 Camk2a Cnnm1 Nrg3 Tnfrsf19 Mturn Gpr137b Tmem132b Myocd
Jph2 Dag1 Map6 Cntn3 Plekhb1 Chl1 Nalcn Zfp853 Zbtb47 Srgap3 Megf8 Astn2 Jazf1 Wnk2 Mst1 Fyco1 Ccdc136 Kif13b Hhat Dnajc6 Mcoln3 Myh10 Pard3b Dtx3 Amfr
Mpp2 Mettl24 Cyp46a1 Rims1 Ttyh2 Hint3 Ppp4r4 Unc13c Myrip Ttc8 Ndst1 Dkk3 Chn1 Mpdz Reln Lmo3 Cbx6 Ptprj Wfdc2 Oat Anks1b Fez2 Lgr4 Ldb3 Zc3h12b
Sall2 Plaat3 Itih5 Elavl3 Nap1l3 Sparcl1 Kif1a Ndfip1 Megf10 Cetn2 Fxyd6 Shroom3 Slc23a2 Daam2 Col8a1 Gmpr Ap2b1 Nudt10 Rgs9 Asb2 Mark1 Sema5a Sulf1 Gpr161 Map2
Camkv Pnck Ddr1 Zmat4 Ccdc92 Dnaaf9 Tmem98 Cntfr Prkca Klf7 Mapk8ip1 Gpr176 Sez6l2 Tns1 Vstm4 Nacad Syt11 Cdk14 Map4 Gprasp2 Fhod3 Lypd6 Sult4a1 Zhx2 Limch1
Ttc9 Zcchc12 Reep1 Cadm2 Ctxn1 Sv2b Fam171b Dip2c Dlgap2 Kctd2 Tada3 Auts2 Kctd16 Tspan7 Ugt8a Pclo Slc12a2 Smim1 Adora1 Akap6 Msrb3 Nmnat2 Frrs1l Sox4 Rims4
Grm3 Cped1 Grb14 Gnai1 Nptxr Epb41l2 Pmepa1 Pde6b Itm2c Cimap3 Rnd2 BC034090 Krt19 Arhgap23 Dmd Rgl1 Kank2 Sh3bgrl Scg5 Fras1 Scamp5 Gpr158 Slain1 Prune2 Arhgef25
Magi2 2510002D24Rik Extl3 Dock10 Fry Tuba1a Insyn1 Ptprf Nbea Pcsk2 Fnbp1 Ephx4 Sdk1 Sorbs2 Cemip Smim10l2a Zfp280b Plp1 Nfasc Ror1 Faim2 Rhobtb2 Cbx7 Bmp7 Cand2
Pcyt1b Zcchc18 Pnma1 Grid1 Snn Aqp4 Slc9a7 Npnt Shc4 Aif1l Abi2 Septin7 Chst10 Pcif1 Fam171a1 Rhbdf2 Dync1i1 Cntn2 Cyth3 Tmem178b Ppp2r2c Zfp9 Tenm3 Asb1 Zc3h7b
Tox Kcnd3 Arhgap35 Kcnn1 Flna Nck2 Obsl1 Rusc2 Slc22a17 Kif5c Npas3 Caskin1 Tspan5 Sowaha Sostdc1 Gnao1 Lnp1 Palm Filip1 Nudt11 App Sv2a Itgb8 Uchl1 Pcp4
Dtna Grik2 Mras Pknox2 Zfp385b Mecp2 Cttnbp2 Nphp1 Wls Il17rd Tyro3 Atp9a Cdh4 Kcnab1 Scmh1 Ttc7b B4gat1 Cspg5 2310022B05Rik Sobp Zfp521 Nat8l Mvb12b Cmtm4 Fmn2
Stk33 Usp22 Abca3 Prickle2 Arhgap24 Scrn1 Nmnat3 Parva Cadm4 Necab2 Rims3 Galm Tmem179 Adcy5 Timp2 Simc1 Sdc3 Celsr2 Mkx Lrrc43 Bcan Rasl12 Fam241b Synm Myh11
Birc7 Wasf3 Cracd Aplp1 Cdh2 Gnaz Adcy2 Jph4 Zfp106 Zswim5 Marveld1 Cadm1 Gpm6a Klhl23 Kctd1 Vcl Nacc2 Zfp319 Kif26b Rin2 Eml1 Rnf180 Col4a5 Ctnna2 Snph
Col4a6 Rnf216 Hepacam Crtap Cdkl2 Rbfox2 Large1 Ogdhl Cpne6 Apbb1 Add1 B3gnt9 Fam168b Fzd7 Ncs1 Cyb5d2 Lgi2 Sgcd Tmem35a Plekha2 Chst14 Aqp5 Rab3b Ids Slmap
Crtc3 Maf1 Dennd1a Ip6k1 Map9 Ptpn21 Tenm2 Snap91 Dock1 Tceal1 Cacna2d1 Mlf1 Slit2 Vsnl1 Popdc3 Rps6ka6 Nptn Peg10 Rassf8 Atrnl1 Arhgap44 Iqsec1 Gpr27 Itpk1 Pde1a
Grik5 Ptprt Olfml2a Gprc5b Sgcb Ca11 Ppp1r9a Pnma8a Nkain2 Wdr1 St3gal3 Fam168a Mtcl2 Myl9 Dnajc18 Ntn1 Dclk2 Dstyk Pfn2 Rab11fip3 Amigo1 Gpc4 Itga9 Camk1g Kcnma1
Clu Rptor Cobl Sipa1l1 Enpp5 Slitrk2 Sptbn4 P3h2 Adgra3 Fzd3 Ank2 Ryr2 Ube2ql1 Tcf3 Cdc42bpa Meis2 Gna12 Asphd1 Lgi3 Ncam1 Sorcs1 Drc11 Maob Tmem185a Faxc
Htra1 D430041D05Rik Fez1 Tspan9 Chmp3 Lmo4 Gnb5 Prdm11 Serp2 Inpp5a Gabrb3 Med29 Dact3 Synpo Calm2 Sccpdh Rgs4 Agap1
